Organism: Drosophila melanogaster
Source: Alliance of Genome Resources curated wild-type expression

Genes expressed here (1):
- ImpL2 (Ecdysone-inducible gene L2): (adult stage, in situ reporter) PMID:32175842

Further genes annotated to more specific terms (3):
- sws (swiss cheese)
- Vmat (Vesicular monoamine transporter)
- Ntan1 (N-terminal amidohydrolase 1)

Structure: adult optic lobe perineurial glial cell
Perineurial glial cell of the adult optic lobe. These cells form long thin strips along the dorsal-ventral axis (Kremer et al., 2017).
Identifier: FBbt:00049486
Synonyms: adult optic lobe PNG
Parent terms: is a adult brain perineurial glial cell; is a adult optic lobe glial cell
Child terms with annotated genes: fenestrated glial cell (3)
